# GOBP_POSITIVE_REGULATION_OF_CELL_MATURATION

Organism: Homo sapiens
Source: MSigDB 2026.2.Hs, GO biological process

positive regulation of cell maturation

Members (6):
ADAM7 BNC1 CLEC7A MAP3K13 SIRT2 TMPRSS12

Exact source: GO:1903431
